Pathway: Di-unsaturated fatty acid beta-oxidation
Species: Homo sapiens
Database: EHMN, ConsensusPathDB

Genes (23):
ACAA2, HSD17B10, ECI2, ECHS1, ACSL6, HSD17B4, ACSL1, ACSL3, ACAA1, ACSL4, DECR1, SLC27A2, HADHA, EHHADH, DBI, ACOX1, ACOX3, HADHB, HADH, DECR2, ACADL, ECI1, ACSL5
